# substrate-dependent cell migration, cell extension (GO:0006930)

Organism: Homo sapiens
Source: miEAA, GO Annotations indirect mature

microRNAs (173):
hsa-miR-423-3p, hsa-miR-3190-5p, hsa-miR-6804-3p, hsa-miR-15a-5p, hsa-miR-6133, hsa-miR-361-3p, hsa-miR-6873-5p, hsa-miR-4517, hsa-miR-30d-5p, hsa-miR-3173-3p, hsa-miR-921, hsa-miR-1269a, hsa-miR-4524a-5p, hsa-miR-4749-3p, hsa-miR-4789-5p, hsa-miR-6127, hsa-miR-6505-5p, hsa-miR-5585-5p, hsa-miR-2467-3p, hsa-miR-8058, hsa-miR-30b-5p, hsa-miR-548ao-5p, hsa-miR-103a-3p, hsa-miR-4756-3p, hsa-miR-188-5p,
hsa-miR-6124, hsa-miR-362-3p, hsa-miR-548n, hsa-miR-148b-3p, hsa-miR-5197-3p, hsa-miR-497-5p, hsa-miR-653-3p, hsa-miR-5007-3p, hsa-miR-484, hsa-miR-206, hsa-miR-4477a, hsa-miR-519b-3p, hsa-miR-6074, hsa-miR-92a-3p, hsa-miR-944, hsa-miR-1323, hsa-miR-8485, hsa-miR-539-5p, hsa-miR-4510, hsa-miR-497-3p, hsa-miR-5011-5p, hsa-miR-376b-3p, hsa-miR-6769a-3p, hsa-miR-4507, hsa-miR-548ax,
hsa-miR-503-5p, hsa-miR-6073, hsa-miR-4524b-5p, hsa-miR-891b, hsa-miR-4271, hsa-miR-6129, hsa-miR-124-3p, hsa-miR-1277-5p, hsa-miR-4428, hsa-miR-3065-3p, hsa-miR-19b-3p, hsa-miR-6891-5p, hsa-miR-548ap-3p, hsa-miR-6805-5p, hsa-miR-193b-3p, hsa-miR-5009-5p, hsa-miR-190a-3p, hsa-miR-8084, hsa-miR-4529-5p, hsa-miR-486-3p, hsa-miR-324-3p, hsa-miR-5680, hsa-miR-7106-5p, hsa-miR-548c-3p, hsa-miR-30c-5p,
hsa-miR-1288-3p, hsa-miR-603, hsa-miR-1269b, hsa-miR-3119, hsa-miR-7156-3p, hsa-miR-152-3p, hsa-miR-6887-3p, hsa-miR-193a-3p, hsa-miR-424-5p, hsa-miR-6847-3p, hsa-miR-6783-5p, hsa-miR-548o-3p, hsa-miR-376a-3p, hsa-miR-92b-3p, hsa-miR-4797-5p, hsa-miR-885-5p, hsa-miR-4313, hsa-miR-4725-3p, hsa-miR-3688-3p, hsa-miR-9-5p, hsa-miR-6130, hsa-miR-3606-5p, hsa-miR-141-5p, hsa-miR-511-3p, hsa-miR-551b-5p,
hsa-miR-519c-3p, hsa-miR-92a-1-5p, hsa-miR-491-3p, hsa-miR-3714, hsa-miR-548m, hsa-miR-30e-5p, hsa-miR-338-5p, hsa-miR-3681-3p, hsa-miR-195-5p, hsa-miR-4529-3p, hsa-miR-216b-3p, hsa-miR-586, hsa-miR-155-5p, hsa-miR-130b-3p, hsa-miR-6083, hsa-miR-664a-3p, hsa-miR-186-5p, hsa-miR-6839-3p, hsa-miR-106b-5p, hsa-miR-4739, hsa-miR-4779, hsa-miR-625-3p, hsa-miR-3942-5p, hsa-miR-3185, hsa-let-7a-5p,
hsa-miR-128-3p, hsa-miR-3182, hsa-miR-4703-5p, hsa-miR-4740-5p, hsa-miR-629-5p, hsa-miR-1913, hsa-miR-548t-3p, hsa-miR-1296-5p, hsa-miR-6866-3p, hsa-miR-3662, hsa-miR-7153-3p, hsa-miR-6780b-5p, hsa-miR-32-5p, hsa-miR-218-5p, hsa-miR-3187-3p, hsa-miR-519a-3p, hsa-miR-646, hsa-miR-3940-5p, hsa-miR-148a-3p, hsa-miR-548aa, hsa-miR-30a-5p, hsa-miR-329-3p, hsa-miR-1208, hsa-miR-548an, hsa-miR-27b-3p,
hsa-miR-16-5p, hsa-miR-1-3p, hsa-miR-338-3p, hsa-miR-3148, hsa-miR-320a-3p, hsa-miR-7844-5p, hsa-miR-181a-5p, hsa-miR-335-5p, hsa-miR-765, hsa-miR-1272, hsa-miR-103b, hsa-miR-27a-3p, hsa-miR-26a-5p, hsa-miR-3941, hsa-miR-4756-5p, hsa-miR-6831-3p, hsa-miR-4515, hsa-miR-216a-3p, hsa-miR-587, hsa-miR-1321, hsa-miR-15b-5p, hsa-miR-3919, hsa-miR-6838-5p
